# HP_CUTIS_MARMORATA

Organism: Homo sapiens
Source: MSigDB 2026.2.Hs, Human Phenotype Ontology

Cutis marmorata. A reticular discoloration of the skin with cyanotic (reddish-blue appearing) areas surrounding pale central areas due to dilation of capillary blood vessels and stagnation of blood within the vessels. Cutis marmorata generally occurs on the legs, arms and trunk and is often more severe in cold weather. [https://orcid.org/0009-0006-4530-3154]

Members (77):
- SMAD4 (SMAD family member 4)
- LOX (lysyl oxidase)
- FOXE3 (forkhead box E3)
- TGFBR1 (transforming growth factor beta receptor 1)
- AGXT (alanine--glyoxylate aminotransferase)
- UBAP2L (ubiquitin associated protein 2 like)
- SMAD2 (SMAD family member 2)
- DDX11 (DEAD/H-box helicase 11)
- LARP7 (La ribonucleoprotein 7, transcriptional regulator)
- NIPBL (NIPBL cohesin loading factor)
- RPS6KA3 (ribosomal protein S6 kinase A3)
- MFAP5 (microfibril associated protein 5)
- TGFB3 (transforming growth factor beta 3)
- LSM11 (LSM11, U7 small nuclear RNA associated)
- RNASEH2B (ribonuclease H2 subunit B)
- SAMHD1 (SAM and HD domain containing deoxynucleoside triphosphate triphosphohydrolase 1)
- FOSL2 (FOS like 2, AP-1 transcription factor subunit)
- NFIX (nuclear factor I X)
- RNU7-1 (RNA, U7 small nuclear 1)
- AKT3 (AKT serine/threonine kinase 3)
- FEM1B (fem-1 homolog B)
- RNF113A (ring finger protein 113A)
- RNASEH2C (ribonuclease H2 subunit C)
- PRKG1 (protein kinase cGMP-dependent 1)
- HEATR3 (HEAT repeat containing 3)
- SMAD3 (SMAD family member 3)
- FBN1 (fibrillin 1)
- PIK3CA (phosphatidylinositol-4,5-bisphosphate 3-kinase catalytic subunit alpha)
- ADA2 (adenosine deaminase 2)
- ARHGAP31 (Rho GTPase activating protein 31)
- MED16 (mediator complex subunit 16)
- STING1 (stimulator of interferon response cGAMP interactor 1)
- HEY2 (hes related family bHLH transcription factor with YRPW motif 2)
- LRRC8C (leucine rich repeat containing 8 VRAC subunit C)
- TREX1 (three prime repair exonuclease 1)
- H4C3 (H4 clustered histone 3)
- PTEN (phosphatase and tensin homolog)
- ABL1 (ABL proto-oncogene 1, non-receptor tyrosine kinase)
- POLA1 (DNA polymerase alpha 1, catalytic subunit)
- ELN (elastin)
- THSD4 (thrombospondin type 1 domain containing 4)
- SMC1A (structural maintenance of chromosomes 1A)
- ADAR (adenosine deaminase RNA specific)
- EFEMP2 (EGF-like fibulin extracellular matrix protein 2)
- PTBP1 (polypyrimidine tract binding protein 1)
- CBS (cystathionine beta-synthase)
- NOTCH1 (notch receptor 1)
- CAV1 (caveolin 1)
- PTDSS1 (phosphatidylserine synthase 1)
- MYLK (myosin light chain kinase)
- EOGT (EGF domain specific O-linked N-acetylglucosamine transferase)
- GUCY1A1 (guanylate cyclase 1 soluble subunit alpha 1)
- RAD21 (RAD21 cohesin complex component)
- FTO (FTO alpha-ketoglutarate dependent dioxygenase)
- ACTA2 (actin alpha 2, smooth muscle)
- MYH11 (myosin heavy chain 11)
- DLL4 (delta like canonical Notch ligand 4)
- SOX18 (SRY-box transcription factor 18)
- BRD4 (bromodomain containing 4)
- ABCC9 (ATP binding cassette subfamily C member 9)
- DOCK6 (dedicator of cytokinesis 6)
- ARID1B (AT-rich interaction domain 1B)
- SMC3 (structural maintenance of chromosomes 3)
- MAU2 (MAU2 sister chromatid cohesion factor)
- GNA11 (G protein subunit alpha 11)
- DHCR7 (7-dehydrocholesterol reductase)
- IFIH1 (interferon induced with helicase C domain 1)
- HDAC8 (histone deacetylase 8)
- STAG1 (STAG1 cohesin complex component)
- RNASEH2A (ribonuclease H2 subunit A)
- TGFB2 (transforming growth factor beta 2)
- NFIA (nuclear factor I A)
- ARL6IP6 (ARF like GTPase 6 interacting protein 6)
- MAT2A (methionine adenosyltransferase 2A)
- TGFBR2 (transforming growth factor beta receptor 2)
- RBPJ (recombination signal binding protein for immunoglobulin kappa J region)
- MYD88 (MYD88 innate immune signal transduction adaptor)

Exact source: HP:0000965
